Organism: Homo sapiens
Source: TFLink, small- and large-scale evidence

Targets (1):
ASCL1

Transcription factor: HNRNPR (heterogeneous nuclear ribonucleoprotein R)
